Organism: Homo sapiens
Source: miEAA, miRTarBase mature

microRNAs (40):
- hsa-miR-595
- hsa-miR-1275
- hsa-miR-4271
- hsa-miR-939-3p
- hsa-miR-20a-5p
- hsa-miR-17-5p
- hsa-miR-4525
- hsa-miR-5010-5p
- hsa-miR-6870-5p
- hsa-miR-3677-5p
- hsa-miR-6825-5p
- hsa-miR-4769-5p
- hsa-miR-6742-3p
- hsa-miR-548s
- hsa-miR-519d-3p
- hsa-miR-93-5p
- hsa-miR-4665-5p
- hsa-miR-5698
- hsa-miR-20b-5p
- hsa-miR-149-3p
- hsa-miR-106b-5p
- hsa-miR-4723-5p
- hsa-miR-637
- hsa-miR-4648
- hsa-miR-625-5p
- hsa-miR-4654
- hsa-miR-6852-5p
- hsa-miR-1343-3p
- hsa-miR-6780b-5p
- hsa-miR-6783-3p
- hsa-miR-6783-5p
- hsa-miR-4725-3p
- hsa-miR-7111-5p
- hsa-miR-4728-5p
- hsa-miR-6883-5p
- hsa-miR-1233-5p
- hsa-miR-7-5p
- hsa-miR-6778-5p
- hsa-miR-6785-5p
- hsa-miR-3926

microRNA set: SUSD6
